# mucin core 1 and core 2 O-glycosylation

Organism: Homo sapiens
Source: Harmonizome dataset HumanCyc Pathways
Set type: pathway
Association: protein-pathway associations from curated pathways
Measurement: association by literature curation

Genes (27):
GALNT3, GALNTL6, ST3GAL1, GALNT9, ST3GAL4, GALNT18, GALNT16, ST3GAL2, GALNT2, GALNT7, GALNT17, GALNT14, GALNT5, GALNT11, GALNT1, GCNT3, GALNT12, GALNT6, GCNT4, B3GNT3, GALNT13, GALNT8, GCNT7, GALNT10, GCNT1,
C1GALT1, GALNT15

Link: http://humancyc.org/HUMAN/NEW-IMAGE?type=PATHWAY&object=PWY-7433
